Organism: Mus musculus
Source: Gene Ontology annotations
Aspect: biological process
Evidence codes: IEA electronic annotation; IGI genetic interaction; IMP mutant phenotype; ISO sequence orthology; ISS sequence or structural similarity

Genes annotated directly (18):
- Adamts19 (ADAM metallopeptidase with thrombospondin type 1 motif 19): involved in, IEA; ISO
- Adamts5 (ADAM metallopeptidase with thrombospondin type 1 motif 5): involved in, IMP PMID:23531444
- Bmp4 (bone morphogenetic protein 4): involved in, IMP PMID:15070745; IMP PMID:18924235
- Hey1 (hairy/enhancer-of-split related with YRPW motif 1): involved in, IGI with Heyl PMID:17303760; IEA
- Hey2 (hairy/enhancer-of-split related with YRPW motif 2): involved in, IMP PMID:12372254; IEA
- Heyl (hairy/enhancer-of-split related with YRPW motif-like): involved in, IGI with UniProtKB:Q9WV93 PMID:17303760; IEA
- Jag1 (jagged 1): involved in, ISS; IEA; ISO
- Nfatc1 (nuclear factor of activated T cells, cytoplasmic, calcineurin dependent 1): acts upstream of or within, IMP PMID:9515964
- Nos3 (nitric oxide synthase 3, endothelial cell): involved in, IGI with Notch1 (results in morphogenesis of pulmonary valve leaflets) PMID:27107132
- Notch1 (notch 1): involved in, IMP PMID:26491108; IGI with Nos3 (results in morphogenesis of pulmonary valve leaflets) PMID:27107132; IEA; ISO
- Notch2 (notch 2): involved in, ISS; IEA; ISO
- Robo1 (roundabout guidance receptor 1): involved in, IGI with Robo2 (results in morphogenesis of pulmonary valve leaflets) PMID:25691540; IEA
- Robo2 (roundabout guidance receptor 2): involved in, IGI with Robo1 (results in morphogenesis of pulmonary valve leaflets) PMID:25691540; IEA
- Slit2 (slit guidance ligand 2): involved in, IMP (occurs in pulmonary valve leaflets) PMID:25691540
- Smad2 (SMAD family member 2): involved in, IGI with Adamts5 PMID:23531444
- Smad6 (SMAD family member 6): involved in, IMP PMID:10655064
- Stra6 (stimulated by retinoic acid gene 6): involved in, ISO
- Tgfb2 (transforming growth factor, beta 2): involved in, IMP PMID:9217007

Further genes annotated to more specific terms (2):
- Gja5 (gap junction protein, alpha 5)
- Tbx20 (T-box 20)

GO term: pulmonary valve morphogenesis
The process in which the structure of the pulmonary valve is generated and organized.
Identifier: GO:0003184
Parent terms: is a heart valve morphogenesis; part of pulmonary valve development
Child terms with annotated genes: pulmonary valve formation (2)
